Oligo_47, allen brain
Homo sapiens, Human Reference Atlas ASCT+B tables

Located in: brain
Organ: allen brain
References: Siletti, Kimberly et al. 2022. "Transcriptomic diversity of cell types across the adult human brain." bioRxiv. https://doi.org/10.1101/2022.10.12.511898; https://doi.org/10.1101/2022.10.12.511898

Gene markers (3):
- LINC01608 (long independently transcribed non-coding RNA 1608)
- OPALIN (oligodendrocytic myelin paranodal and inner loop protein)
- PLP1 (proteolipid protein 1)
